# Mesenchymal cell, Kidney, Renal cell carcinoma

Organism: Homo sapiens
Source: CellMarker 2.0
Tissue: Kidney
Condition: Renal cell carcinoma

Marker genes (2):
- N-cadherin: experiment (PMID 32503552)
- vimentin: experiment (PMID 32503552)

Cell Ontology: CL:0008019
Papers: CircTLK1 promotes the proliferation and metastasis of renal cell carcinoma by sponging miR-136-5p. Molecular cancer 2020 (PMID 32503552)
